Organism: Homo sapiens
Source: miEAA, miRPathDB Reactome mature

microRNAs (2):
- hsa-miR-4497
- hsa-miR-658

microRNA set: 5-Phosphoribose 1-diphosphate biosynthesis
